Organism: Gallus gallus
Source: Gene Ontology annotations
Aspect: molecular function
Evidence codes: IBA biological aspect of ancestor; IEA electronic annotation

Genes annotated directly (5):
- ANKH (ANKH inorganic pyrophosphate transport regulator): enables, IEA; IBA
- SLC20A1 (solute carrier family 20 member 1): enables, IEA
- SLC20A2 (solute carrier family 20 member 2): enables, IEA
- SLC25A3 (solute carrier family 25 member 3): enables, IEA; IBA
- XPR1 (xenotropic and polytropic retrovirus receptor 1): enables, IBA; IEA

Further genes annotated to more specific terms (6):
SLC17A8, SLC25A25, SLC34A1, SLC34A2, SLC37A1, SLC37A4

GO term: phosphate transmembrane transporter activity
Enables the transfer of phosphate ions from one side of a membrane to the other, up its concentration gradient. The transporter binds the solute and undergoes a series of conformational changes. Transport works equally well in either direction and is driven by a chemiosmotic source of energy. Secondary active transporters include symporters and antiporters.
Identifier: GO:0005315
Synonyms: inorganic phosphate transmembrane transporter activity
Parent terms: is a secondary active transmembrane transporter activity
Child terms with annotated genes: sodium:phosphate symporter activity (5); organophosphate:phosphate antiporter activity (3)
